# Vasculature-plasma Cell

Organism: Homo sapiens
Source: Enrichr library Tabula Sapiens
Set type: marker genes of a cell type
Resource: https://tabula-sapiens-portal.ds.czbiohub.org/

Genes (100):
RPS14, TPT1, RPL11, HERPUD1, SSR4, RPL5, RPS16, MT-ND1, RPL7A, CXCR4, RPS27A, RPS28, RPL28, RPS29, JUN, JUND, RPL30, DDIT4, RPL37A, RPL27A, RPS24, HSPA1A, RPS11, RPS15, RPL41,
RPS3A, RPS8, MT-ND2, IGL, H3-3B, MT-ND5, RPS7, RPS19, RPL29, CYBA, JCHAIN, MT2A, DERL3, EEF1A1, NFKBIA, RPL9, RPL13A, RGS1, AREG, RPL19, RPS6, FTL, MT-CO2, TSC22D3, RPS3,
EIF1, RPL36, HSP90AA1, KLF2, RPL35A, SEC11C, MT-CO1, RPS4X, RPS5, HSPA1B, RPL23A, RPL35, RPL12, RPL32, RPL37, TMSB4X, MT-CYB, RPL18, HSP90B1, RPS15A, RPS21, RPL8, RPLP1, RPS9, RPL21,
RPL15, MT-ATP6, RPL3, MT-ND4, RPL34, FOS, GSTP1, B2M, RPS2, IER2, RPLP2, RPS18, RPL6, HSPA5, MT-CO3, HLA-C, RPL18A, GADD45B, RPS23, MZB1, ZFP36L2, MT-ND3, RPS27, RPL39, PTMA
